# G protein-coupled amine receptor activity

Organism: Bos taurus
Source: Gene Ontology annotations
Aspect: molecular function
Evidence codes: IEA electronic annotation

Combining with an extracellular amine and transmitting the signal across the membrane by activating an associated G-protein; promotes the exchange of GDP for GTP on the alpha subunit of a heterotrimeric G-protein complex.

Genes annotated directly (1):
- TAAR1 (trace amine associated receptor 1): enables, IEA

Further genes annotated to more specific terms (50):
TAAR6, CHRM4, ADRA1D, CHRM1, HTR5B, HTR4, TAAR5, HTR1A, TAAR8, HTR2A, LOC785236, LOC511136, HRH2, ADRA2B, TAAR2, HTR5A, HTR6, TAAR9, HRH1, A0AAA9SVX9, ADRB3, ADRB1, ADRA1B, ADRA2A, CHRM3,
F1MIP2, LOC516101, HTR7, A0ABI0NV26, ADRB2, HRH4, HTR2B, ADRA1A, HTR1E, TAAR3, HTR1B, DRD4, A0AAA9SBU1, LOC100336507, GPR88, CHRM5, ADRA2C, HRH3, A0ABI0NPD7, HTR1F, LOC613867, F1MNY9, LOC785080, CHRM2, HTR1D

Identifier: GO:0008227
Synonyms: amine receptor activity, G-protein coupled; G-protein coupled amine receptor activity
Parent terms: is a G protein-coupled receptor activity
Child terms with annotated genes: trace-amine receptor activity (18); adrenergic receptor activity (11); histamine receptor activity (4); G protein-coupled serotonin receptor activity (14); G protein-coupled acetylcholine receptor activity (5); 2-phenylethylamine receptor activity (1)
